Organism: Rattus norvegicus
Source: Rat Genome Database Pathway Ontology annotations
Evidence codes: ISO sequence orthology

Genes annotated directly: ISO from SMPDB (19):
- Chdh (choline dehydrogenase)
- Ahcy (adenosylhomocysteinase)
- Mat2b (methionine adenosyltransferase 2 non-catalytic beta subunit)
- Dnmt1 (DNA methyltransferase 1)
- Msrb2 (methionine sulfoxide reductase B2)
- Shmt1 (serine hydroxymethyltransferase 1)
- Mars1 (methionyl-tRNA synthetase 1)
- Mthfr (methylenetetrahydrofolate reductase)
- Srm (spermidine synthase)
- Cbs (cystathionine beta synthase)
- Amd1 (adenosylmethionine decarboxylase 1)
- Bhmt (betaine-homocysteine S-methyltransferase)
- Mat2a (methionine adenosyltransferase 2A)
- Mtap (methylthioadenosine phosphorylase)
- Cth (cystathionine gamma-lyase)
- Mtfmt (mitochondrial methionyl-tRNA formyltransferase)
- Il4i1 (interleukin 4 induced 1)
- Msrb3 (methionine sulfoxide reductase B3)
- Mtr (5-methyltetrahydrofolate-homocysteine methyltransferase)

Pathway: homocystinuria pathway
An autosomal recessive condition downstream of homocysteine and involving alterations in the transsulfuration pathway. Usually, it is due to defects in the first enzyme of the transsulfuration pathway, cystathione beta synthase.
Identifier: PW:0001841
Synonyms: CBS deficiency pathway; cystathionine synthase deficiency pathway; homocystinuria disease pathway
Parent terms: is a hyperhomocysteinemia pathway
Child terms with annotated genes: methylenetetrahydrofolate reductase deficiency pathway (19)
